# plant vessel

Organism: Homo sapiens
Source: Harmonizome dataset TISSUES Text-mining Tissue Protein Expression Evidence Scores
Set type: tissue
Association: protein-tissue associations from automated text-mining of biomedical literature
Measurement: association by text-mining

One of the tubular conductive vessels in the xylem of vascular plants. (BRENDA Tissue and Enzyme Source Ontology, BTO_0000902)

Genes (1410):
PLN NPPA MYEF2 GJA1 GATA4 MYH6 AKT1 RYR2 TNNT2 DNAH8 MYOD1 RYR1 TNNI3 MEF2C INS ATP2A2 CASP3 MYOG DMD SLC8A1 CAV3 CASQ2 TTN MEF2A BAX
EDN1 MYL2 CTF1 CASQ1 KCNA5 NPPB NOS3 SCN5A KCNJ2 TPM1 ACE IGF1 ADRB1 KCNQ1 ADCY2 HCN4 KCNJ11 CALM3 CALM2 CALM1 MYF5 SRF SOD2 JUN GJA5
TBX5 MB HDAC5 GJC1 DNTT NKX2-5 MEF2D ADRB2 KCNE1 JPH2 TNF ACTC1 NFAT5 MYF6 MTOR VCL DAG1 CAT STAT3 COLQ IRS1 HCN2 MYBPC3 KCNA4 PPARG
PKP2 TGFB1 FN1 KCNMA1 CDH2 GLB1 INSR KCNH2 HDAC4 KCNJ5 TRDN MYOCD CRYAB CSRP3 ATIC KCNC1 KCNJ8 EDNRA CAMK2B NFATC3 MAPK14 CAMK2G MGAM ANXA5 AGTR1
DECR1 CACNA1S SRC SGCD FOS GLE1 HDAC9 ABCC8 ANKRD1 DSP PPARA GNAQ MMP2 FXYD1 KNG1 ISL1 IL1B PRKD1 MSTN RPS6KB1 SIRT1 GSK3B MYOM2 PTPA BNIP3
MUSK HIF1A NRG1 FBXO32 ADM HSPA4 MCAT SLC2A1 IL6 ANK2 KCNJ4 S100A1 UTRN RCAN1 CASP9 CCN2 QDPR OBSCN HMOX1 FGF2 GPX1 MYLK TP53 KCNE2 MAPK8
PIK3C2A CALR CD36 CAV1 LPL PHF12 RYR3 NR3C2 TRPM4 CAST MYBPC2 BCL2 BCL2L1 RAC1 PPIF RAC3 NPR1 TFAM AGT GRK2 BECN1 GPX5 GPX4 NEB KCNIP2
VEGFA MESP1 TRPC1 GUCY2C DNM2 PPARGC1A MAPK3 CACNA1C MYL12B CASP8 JAK2 MFN2 BMP4 RAPSN PDE5A TRPC3 TRPC6 HAND2 FOXO1 UCP3 ACHE ITPR3 ATP2A1 ITPR1 UCN
GAPDH TNNI1 NOS2 REN FGF1 MAPK7 DES CS MYL3 SLC2A4RG FABP3 LMNA MMP9 NPPC DYSF ANK1 ADRA1D NOX4 ADORA1 ADCY6 PYGM JUP LEP CACNA1G PDE4A
AKAP7 GATA6 DDIT3 KCNJ3 PYGB KCNA2 PYGL ACTG1 PPP3CB PCNA OGT GOT2 CD34 CSN3 SGCA RGS4 MAP3K5 PLA2G1B SYNM IRX4 ERBB4 SCARB2 CALD1 HCN1 SCN4A
ADRA1A CABIN1 PARP1 AKAP1 PAX3 AKT2 BMP2 CREB1 MBTPS1 HSP90AA1 EMD SCN8A TRIM72 PSMC6 NFATC4 NOTCH1 SACS SCARB1 KCNE3 CALCA HK2 SUCLG2 KLF4 ACTB ASPH
MYPN ILK ALB MYH7 EGR1 CCL2 ICAM1 NRF1 TXN RGS2 CYP2J2 PPARD SLN TBX20 DSG2 CAPN2 ZHX2 PTEN PTGS2 SGCG MYL1 TBX18 CKM EIF2AK3 FOXO3
UTS2 ATP11A SRI RPIA TPM2 PAX7 ZFPM2 ADIPOR1 EEF2 ITGB1BP2 IGF1R TMOD1 SMAD2 BMP10 TAGLN KAT2B H3-3B H3-3A NEBL FKBP1A XIRP2 SCN3A GATA5 NT5E SCN1B
NANOG H3-7 MYOZ1 PDE4D WNT11 RPS6 CORIN SLC9A1 DUX4L6 HEY2 SMYD1 DMPK NFKBIA MYOT PTPN1 ERBB2 CACNB2 FASLG TLR4 CASR LRRC10 TMSB4X ACE2 CCND1 HMGB1
GAA RAC2 CFL2 HBA1 HBA2 OPA1 PTPN3 CAPN3 HSF1 ATF6 SLC4A4 SYPL2 MLC1 CD44 CACNA1H PTPN11 ALDH2 RGS3 RAPGEF3 TIMP1 CDK2 ROCK1 MYOM1 MYL12A CDK9
ADRA1B EGFR NAV1 TAC1 NFATC1 NGF FPGT NOS1 MAP4 UCN2 DNM1L PDE3A NES AHNAK PIK3CG KCND2 APLNR IRS2 CMA1 CTNNBIP1 ROCK1P1 VDR TSPO IGF2 DGKZ
KDR ALPP KCNAB1 TBC1D4 ITPR2 ACTN2 HSPB2 CA2 ALPG ALPL STK11 INA CFTR UCP2 FXN TRIM55 NPY EIF4EBP1 HAND1 PRKAG2 CLCN3 ANGPT1 ANK3 SLC2A4 POPDC2
ULK1 MFN1 AKAP13 CXCL12 KCNMB1 ACTN1 HBEGF ADA POPDC1 NPR3 GNA11 GHRL CCND2 TIMP4 CRHR2 ATG7 CTSD TBX3 ADIPOR2 MAPKAPK2 TBC1D1 KCNJ12 ALPK3 RGS5 CDC42
EPOR FHL2 GDF15 ESR1 STX4 VWF PXN CDK4 ANXA7 YY1 RPS6KA5 MIF SOX2 KCNA1 RBM20 GNA15 TCAP HES3 ATG5 TF SLC27A1 CAVIN4 PAK1 AIFM1 MAP2K3
TBX6 STAT1 OXTR CXADR NR3C1 HSPA1A GRB2 XIAP SGCB TRPC4 DUX4L8 KCND3 CAV2 STIM1 THY1 HDAC1 GFAP GSTA1 ACACB MAP1LC3B YIPF1 HMGCR RAMP2 GSTA4 DLG1
MYBPC1 SIRT3 SPP1 PLIN5 THAP5 GLRX CDKN1A TAFAZZIN TNC ADO APAF1 CA5B HK1 GSTA3 CARD17P LAMP2 GSTA2 PFKM MMP1 PPP1CA RAMP3 EPHX2 EEF2K TMEM43 CDKN1C
KCNQ5 MAP2K1 MAPT PKLR HRC PPP3CA FSTL1 LBX1 RDH11 PTH PIK3CB ADRB3 CTNNA3 SOCS3 BCL2L11 VCAM1 ATP1B4 FKTN GJA4 PPP2CA ECE1 HSPD1 CHRNA1 TRIM63 CALCRL
SP1 KCNE5 ENO3 MYL7 NOX1 SSPN TEAD4 CRP PURB TXNIP PKM GJD3 MYH10 PPP1CB PABPN1 RGS6 MYRF GSR PLEK ANXA6 NOG KCNK2 LEPR PROM1 CHRM2
MET MNX1 MYH11 HEXIM1 GSN KLF10 BIN1 KCNG2 GRK5 INPP5F DPP4 SPHK1 PKD1 MTMR14 CHRNA4 PGF MYH2 SYNE1 RNASEH2A FGFR1 PRKG1 SMYD2 NCAM1 TRPM7 TJP1
PPP1R1A KCNE4 CYBA ANKRD2 GHSR SIRT2 TIMP2 KCNQ4 PRF1 CHRNE CYP11B2 RAMP1 SERPINE1 HRAS CCNT1 MYOZ2 DIABLO ERBB3 MAPK9 PKD1P6 MME ADK MECOM HDAC2 TRIM54
PDGFB STXBP3 BMPR1A CYBB MAP2K7 ACTA1 ITGA7 RETN SIRT6 PPP3CC EIF4E ELP1 KCNN3 FLT1 CDK5 PPP2CB FLNC NRAP PLCB1 KLF2 CD4 EGLN3 PRKN PPP5C DSC2
GOT1 PPEF1 CACNA2D1 PNPLA2 OLR1 AMPD1 BLVRA FST AHNAK2 VGLL4 IGFBP5 GLP1R FTH1 HSPB6 VAMP3 IL33 RING1 ACTN4 KLF15 BBC3 LDB3 MARCKS RRAD CKMT2 JAK1
KCNB2 FNDC1 RPE65 TGFB3 SNTA1 HDAC7 AVP AKIP1 ACO2 ORAI1 DLL1 ERN1 VASP SIRT7 PKN1 PPP6C PRDX3 FERMT2 HAX1 ARRB1 THBS4 TIMP3 GCG DHRS7C IKBKB
VEGFB SIRT4 PPP1CC PTPN12 ADORA3 CTSB INSC RAPGEF4 SMAD3 MIR21 THRA EEF1A1P6 DUOX2 ATP1B1 PLA2G6 DUOX1 TMEM182 AGTRAP PTPRD MPO JARID2 KCNN2 NFE2L2 TNFRSF1B GPD1L
MRTFA CLCA4 S1PR2 FGF21 TSC2 TPM3 PRKCA TYRO3 HES2 MYD88 HSPE1 S1PR3 OBSL1 CDH5 CD68 CTRL FTL CREM LAMB2 CLCA1 SLC8A2 SGK1 RIPK4 LIFR CASK
MYBPH KCNA6 ITGA2 F2R AR FGF5 TNFRSF12A WNT3A PAM CCND3 FBXO25 HCN3 IGF2R CLCA2 CPT2 RPS6KA1 EEF1A1 PNKD LGALS4 CRIP3 IL18 PPP1R14A PDYN TRPC5 BIRC5
NPS COX4I1 MDM2 TMOD4 SLC3A2 MMP10 RFC2 SRSF2 VIP TBX2 SPARC DCN P2RX1 CHAT TNFRSF1A PPP1R12A TCF3 TTR CNTF FGF16 JUND EDN3 XPO1 SIX1 MAPK11
PTCH1 CHKB ATP2A3 ZYX RHEB HSPBP1 AK1 TBK1 P2RY2 SAR1A PPP4C CTNNB1 IL1A LRRC39 ID1 IL10 XBP1 ST8SIA2 SOX6 SIRT5 UBTF BNIP3L RHOD CCNA2 SLC38A2
TLR2 LMNB1 NGFR JPH1 ODC1 SLC25A4 TCF21 TRPV2 SIK1 AGER LNPEP MYMK FADD RPTOR CKB IRX5 ATP2B4 MYH3 TNS1 GPIHBP1 STXBP4 S1PR1 PPME1 NFATC2 FNDC5
BCHE POPDC3 EIF2S1 ATF2 SKI MMUT CCNDBP1 NAMPT HSPA8 DERL3 BDNF SMAD4 PITX2 RO60 RAB10 FHL1 PRDX5 RANGRF EDNRB WDR26 ANG E2F1 MYC CIB1 TAB1
RGS16 F8 RAP2B FUT4 RAB1B FBXL22 MIR133B MEOX2 RBM24 MYH4 AOC2 OSTN LRPAP1 ARF3 UBE2I APPL1 MAP2 IGFBP3 XIRP1 LMCD1 AKR1B1 RACK1 LAMA2 TNXB TNXA
ESRRA SCN3B P2RY6 SREBF1 ATF4 IGLV2-8 EPO GABARAPL1 TAP1 ESR2 SOX17 CCN4 CCK CCDC9B BAD CANX TFEB CSN1S1 TGFB2 PFN4 AMPD3 FKRP HDAC3 CTNNA1 MAP2K4
MAOA DEXI PGC FOSB MYLK3 AGRN APOE CTSS GYG1 MMP14 BIRC3 CBS MBNL1 ACP3 PNP MTM1 TH LGALS3 TUBA1A SLMAP ABCC9 PTK2B PI3 FGF11 HSP90B1
PFN1 RPS6KA2 RBM4 YARS2 MYOZ3 SORBS2 CTSL HSPB8 SCN2A CRH S100B BGN CASP2 VDAC1 AOC3 TXN2 RB1 FYN M6PR ZFP14 DPP6 SDC4 SMTN COL15A1 SUV39H1
CDKN2A SLC25A20 PDLIM3 LIPE LOX BIRC2 UCP1 RAB4A FOSL1 RASD1 FOXK1 GPX3 DTNB AGTR2 IL11 UNC45B TEAD1 PIGP HSPA5 OSM SDC2 MYH9 TXNRD2 COL1A1 PDGFRA
ZNF667 TRPM5 ATP6AP2 TERT PKD2 PFN2 RNF13 DUSP6 POLDIP3 COPRS SIMC1 SLC25A16 KCNQ2 TXNL1 FMN1 F3 STX1A LPCAT3 ROCK2 GCH1 KCNK3 COX5B MARK3 SLC18A3 MSRA
UBE2H TOMM20 ADSS2 BANF1 BDKRB2 BAG3 SLC16A1 NDUFA1 HNF4A PVALB LSM5 ARHGDIA USP5 NR4A1 SLC29A1 SMPD2 PGK1 LCMT1 ITGB1 PIK3CA CNTN3 CAND2 UTS2R KLK1 RBMS1
CPT1A E2F4 PROKR1 PLA2G4A CTNND1 SPPL2C PTGER4 NSF RCAN2 DENND4C PHLPP2 GBE1 JDP2 CDKN1B ANGPTL4 SHH PTHLH SEBOX HJV MYOF ADAM12 SNTB2 CSK DYRK1A SHOX2
COL3A1 WNT2 CTH ADAM17 PLCG1 TFB2M ATF3 G6PD TFRC NPTXR RALA NOL3 CELF1 NID1 REL WT1 PNMA2 PKP4 CISH DICER1 KCNAB2 TRIM21 C1QTNF6 SCN10A MLN
USP19 SIRPA CHRM3 HLA-B CFB PPP1R12C MLNR DCD FOXP2 PTGES IGLV1-50 NQO1 CTNS C1QTNF9 GNE PRDM16 SPTBN1 TUBB MAP2K6 IDH2 KCNG1 HTRA2 BAG1 IRX1 AHR
IL18BP TCF4 ANXA2 LIMS2 KCTD6 RCC2 RHOQ NME2 CAMK2D DIPK2A PSMB7 THRSP EZH2 LIMS3 FSTL3 LUZP6 ACOT1 YWHAH SMARCA4 GPBAR1 DAPK3 AKAP10 AURKB SDF4 CHGA
NUMB HOMER1 TXNDC9 CXCR4 ACOT2 SCD AQP1 EGLN2 MYH1 CAMKK2 MINK1 MYLK4 CACNB1 BSG NANP GATA2 NUCLEOLIN CCNT2 SERHL HADH KCNB1 HSPB7 PDE4B S100A6 MSX1
FGFR2 LDHA RIPOR2 SMAD7 SLC6A6 F9 NDUFB5 CRHR1 BDKRB1 GINS3 SFRP2 MYH7B ISX SOCS2 VANGL2 PALLD NGB RASA1 ATP5PO CEBPD MTTP MIRLET7A3 ITIH3 NEURL2 SLC16A4
PDE1C SGK3 PIAS1 RXRA CDK7 TRPM6 KCNG3 CITED4 SLC30A1 E2F3 MKNK1 APOA1 IAPP SST ABRAXAS2 OGA TMEM88 DMRTA1 PLG STX6 SPRY1 TACR1 ACVR2B CCNK NCS1
ADCYAP1 TRPV4 MYO18B SOD3 PPP1R3C SMUG1 KLHDC2 SLC8B1 ITGAM ERO1B IGFN1 MAPK1 WNT5A FGF4 COX6A2 ECHDC2 OVCH1 CREBBP PLIN1 SSB MAP4K3 JUNB MCAM AQP7 PCLAF
PTBP1 SLC16A3 SPEG BTG3 AKAP9 SQSTM1 USF1 STC1 ANGPT2 SCN2B ELANE HGF COL1A2 CLMP FOXM1 MMP3 EPHA6 PDLIM5 HSPB3 PPIG ADM2 CSRNP3 PGM5 ADAMTSL3 PTPRM
HSPB1 NEDD4L FBP1 PTGFR HSD11B1 CAMK1 PTGS1 DUSP5 EPAS1 IL2 ID2 GPATCH8 THBS2 RAB8A TYK2 PLA2G10 PLA2G2A JAG1 ASB15 DDAH1 FKBP1B PLCL1 F2RL1 ABRA CASZ1
DNAJC5 POMC PDCD4 EDA IGHMBP2 KCNK10 CDC37 RELA KL AKT3 MACF1 DDIT4 CENPF NTS GATAD1 WAPL MIR22 MYL11 GOLGA2 GSK3A IFT20 ACVR1B H4C3 H4C2 H4C1
H4C6 H4C5 H4C4 H4C12 H4C11 H4C9 H4C8 H4C15 PTK2 H4C14 PARM1 PRPF39 H4C13 H4C16 PTGIR SOX9 ARHGEF12 PIK3C3 NAP1L1 MSC PINK1 SELENOW ARAF SYP AKAP5
YOD1 NME3 NME4 MYL10 FGF13 P4HA2 ST13 ATM ACADVL MID1IP1 NEXN DUSP1 E2F5 SLC29A2 MKI67 ACOT7 PLD1 TERF2 TRPV1 UCN3 CLIC2 CNR1 COX6A1 PTCD2 CXCL2
TPSG1 FGF17 HSD11B2 GRP SNAP23 C5AR1 AHCY TGFBR2 VEZF1 STX8 MINDY3 CAMK4 PHB1 SPTB SEMA3A KAT5 KCNA3 PGAM2 FRG1 TRPC7 FGF9 EHD3 GAP43 NLRP3 SGCZ
NTF3 MCL1 MCM8 ID3 IL1RN BMP7 SMN2 PGR E2F6 GPER1
